Organism: Rattus norvegicus
Source: Rat Genome Database disease ontology annotations (part 2 of 3)
Evidence codes: ISO sequence orthology

Genes annotated directly: ISO from ClinVar, continued:
Gnb3, Eif2s3, Eif4b, Rfc1, Epn2, Haus5, Mapk1, Wdr38, Xrra1, Brf2, Stat4, Wdfy4, Trib3, Terf2, Parpbp, Acp3, Rbm34, Ndufa1, Zfp638, Acd, Kifc2, Dctn4, Zfp867, Acadvl, Krtcap2,
Polr2a, Zfp600, Vwf, Faxc, Edem3, Nup210l, Sult2a1, Pip4k2b, Pgd, Brdt, Gtf3c2, Csmd3, Trappc11, Xpo6, Mlf1, Abcd3, Zfp1, Qtman, Cbll1, Dhrs3, Jhy, Skic8, Sumo3, Thop1, Disp3,
Ildr2, Gstp1, Cyb5r1, Ears2, Rcbtb2, Ndufb7, Kctd5, Fchsd1, Cmpk1, Dars1, Limk2, Lonrf2, Cnot6, Hsp90aa1, Rps2, Zfp566, Slc9a1, Otud3, Tubg1, Tmprss3, Cfdp1, Ttf2, Slc38a12, Suv39h2, Atp6v1b2,
Tmem41a, Ccdc24, Slc48a1, Mapk1ip1l, Cbl, Map3k7, H2bc14, Mpdu1, Mark2, Fmr1, Espn, Tsnare1, Celsr3, Morf4l1, Mthfd1, Usp45, Reck, Slc2a4rg, Pick1, Tbc1d14, Abca2, Cep78, Pgbd5, Abhd2, Cc2d1b,
Enthd1, Asb2, Zfp599, Ephb3, Dnah14, Ints15, Prkd3, Chaf1b, Catsperg, Slamf8, Spcs3, Chd2, Tk2, Tctn2, Prpf39, Arhgef7, Epha4, Psd4, Ubac1, Usp20, Myh14, Sel1l3, Slc4a2, Ndufb11, Opn5,
Sbno1, Cdk13, Git2, Vwa3b, Cage1, Atp5pf, Snx9, Pkd1l1, Obsl1, B3gnt3, Rps6kc1, Atp5mj, Cxcl13, Dip2c, Cebpg, Arpc5, Ephb1, Pcsk5, Asap1, Stk33, Ipp, Trappc9, Sox6, Setd5, Meg3,
Rgl1, Dnah10, Caskin1, Plekha3, Nrcam, Flt4, Ercc1, Zfp143, Nek8, Asl, Pard3b, Pwp1, Mrps18a, Atp5f1b, Xist, Chaf1a, Dnah3, Agbl4, Kif14, Shc2, Dock5, Mettl5, Sh3glb2, Rcbtb1, Slc16a12,
Wdr74, Per2, Azin2, Klhl14, Nadk, Ddx54, Muc12, Bex3, Aff2, Cd99l2, Clasp2, Lratd1, Uso1, Dync2li1, Emcn, Tcf25, Selenom, Slc37a1, Tut4, Ap1s2, Kifc3, Vps11, Dennd11, Etfa, Plxna1,
Plcxd1, Pabir2, Rnf2, Tfb2m, Inpp5b, Lrrc42, Irx3, Pum3, Grk5, Gpatch8, Itih4, Cd276, Rab11fip1, Ccdc88a, Cachd1, Flcn, Glyctk, Capn1, Pgm2l1, Aph1a, Ric1, Boc, Slc7a5, Dnaja1, Sec13,
Dapk3, Mapkbp1, Ireb2, Arhgap39, Afg2a, Ugt2b34l1, Cul2, Ano6, Adamts4, Mamdc4, Apbb2, Sco1, Rrp7a, Gnl1, Kif13b, Ggcx, Atp1a1, Atp6v1c2, Ncoa2, Pitrm1, Tmem44, Phykpl, Cdkl2, Cyba, Lcp2,
Igf2bp1, Garre1, Lfng, Fga, Ube4b, Nrp1, Sdhc, Bcl2l12, Itga8, Tc2n, Aifm3, Usp6nl, Ube2o, Ctrc, Slc45a2, Aldh1b1, Clhc1, Qrich2, Rrp15, Usp30, Adcy4, Galnt2, Rpain, Trmt1l, Klhl32,
Lpcat2, Rasa3, Dclre1a, Nudt9, Ranbp9, Grpel1, Trmt9b, Dazap1, Psmd3, Ier3ip1-ps1, Cdv3, Sephs1, Gnb2, Slc38a1, Itgax, Kiaa1958, Alms1, Wbp1l, Mpv17l2, Rabl2, Nr1h4, Itga1, B4galt6, Zmynd11, Opalin,
Naaladl2, Trim33, Tnks2, Scap, C7, Ndufb9, Arv1, Jarid2, Rbks, Riok3, Amy1, Stk36, Nacc2, Hnrnpa2b1, Cyp51, Cd200r1, Casp2, Ythdf3, Supt3h, Hemk1, Chrna7, Arhgef18, Chgb, Cpt1a, Pop5,
Cul4a, Myo1h, Trim55, Acacb, Suds3, Stk32a, Tmem216, Cops2, Psmc3, Clcn6, Iqgap2, Polb, Supv3l1, Ggh, Rrp12, Pilral1, Cyb5a, Actr3b, Ccdc170, Cntn3, Sppl3, Ghrh, Ttc1, Eme1, Lrrc15,
Smpdl3b, Phf20, Oplah, Ndst1, Scin, Ing1, Ino80c, Zhx2, Chrd, Stag1, Pdcd11, Slc5a10, Rbm22, Stk3, Oxr1, Ncln, Slc15a1, Skp1, Rbl2, Ryr3, Eif5, Akt1s1, Limd2, Slc38a10, Pecr,
Art3, Ppp4r2, Usp9x, Tmem209, Abhd16a, Dnmt3a, Kiaa0319, Dek, Frmpd1, Fto, Lekr1, Creld1, Tom1l2, Zdhhc13, Taf4, Zfp862, Ddb1, Fam221b, Dnajb14, Kiz, Slc43a1, Cerkl, Vps26a, Miox, Rpl41,
Snapc4, Lsr, Ldha, Ccdc154, Fam117b, Brd1, Hectd4, Vwa5a, Rwdd1, Cabin1, Nudcd3, Asb9, Pik3r1, Lmcd1, Pogz, Tmed4, Eif2ak1, Zfp13, Fgfr2, Uimc1, Agbl3, Slamf6, Kdm5c, Abcc9, Pxk,
Zfp236, Lyar, Dok4, Arhgap33, Clspn, Syf2, Tcf3, Fau, Pop4, Atp5mj-ps1, Cep104, Postn, Aggf1, Brwd3, Nup37, Clstn3, Cblb, Purg, Potef-ps1, Tuba1c, Noc3l, Myo5a, Ganc, Mnt, Slc4a4,
Klk12, Metap2, Sec22a, RT1-Bb, Daxx, Brca2, Cfap47, Pnpt1, Sh3d19, Slx4, Swt1, Jpt1, Emd, Wdpcp, Mcrip1, Rrbp1, Itpripl2, Med31, Mrps35, Agpat5, Apol2, Pex14, Crabp2, Rhoa, Ccdc88b,
Ocel1, Pop1, Kctd2, Tmbim4, Cttnbp2, Tll2, Cracd, Psmd14, Afdn, Sart1, Trappc6b, C1h15orf40, Cpne8, Ube2g2, Apool, Knl1, Cd80, Cnot11, C2cd2l, Grxcr1, Ubl5, Snx11, Pih1d1, Ezh1, Ttc21a,
Fst, Nfatc3, Cd247, Capn7, Inpp5f, Spef2, Mr1, Slain1, Atp13a4, Fcar, Tmem8b, Fbxo7, Slc43a2, Itpkc, Tceal8, Ccdc85a, Pelp1, Mfsd2a, Ddx41, Fam120c, Zfp475, Jrk, Arhgef10, Lmo7, Nfkb1,
Smg5, Cntn2, Tra2a, Sorbs2, Prpf4b, Nfe2l1, Clasrp, Agl, Ano7, Mapda, Cystm1, Btf3l4, Hcst, Gtpbp4, Gkn1, Khsrp, Nsd2, Arid3a, Haus6, Eif4g3, Rmdn3, Cplx2, Ttll10, Sdf4, Cdc20,
Gys1, Rab5b, Tmem130, Kat7, Wac, Tk1, Tnip1, Ambra1, Tiprl, Msl1, Slc15a3, Ankrd24, Rfx3, Sgcg, Bcas3, Cadm4, Tmx3, Mrps27, Cdc42bpa, Wdr41, Astn2, Taf1b, Adissp, Daglb, Rptor,
Il20ra, Zfp697, Twsg1, Stxbp5, Atp6v1g1, Snap91, Babam1, Casp1, Gdi2, Stx6, Ttll2, Gar1, Cirbp, Triobp, Cdkl1, Fermt1, Pde5a, Lrrc14, Slc38a2, Trim50, Anks1a, Adgrg1, Prxl2c, Ctcf, Dll4,
Orc3, Elmod2, Klhl5, Bricd5, Aimp2, Tnrc18, Dmtf1, Ncoa3, Pfdn6, Man1b1, Saxo1, Dkc1, Zmiz2, Gpat2, Slc49a3, Rimbp2, Mrps9, Snrnp70, Sfxn5, Dixdc1, Catsper4, Ccn1, Sppl2b, Crebrf, Clpx,
Pgm3, Maco1, Rngtt, Hcfc2, Wdr76, Prnd, Ythdc1, Fam50a, Slc35b3, Fam3c, Hycc2, Klhl4, Prtn3, Ccm2, Nup88, Polr2c, Pea15, Tbp, Nkx2-5, Vsig2, Spaca9, Pcnx2, Mtln, Cdk18, Zfp160,
Exoc7, Prss56, Cdkn3, Ptpn11, Sh3bp5, Potea, Fcgr3a, Nmnat2, P4ha2, Slc36a3, Dtd1, Rbbp9, Rbm4b, Dpysl3, Otud7b, Gzmf, Spink5, Fbxo4, Nectin1, Appbp2, Arhgap4, Sirt3, Rgs2, Tyw5, Kdelr1,
Slitrk4, Atraid, Zfand5, Cep170b, Capn12, Lrig3, Mad2l2, Bub3, Bcl2a1, Plp2, Kif20a, Krt84, Tmem33, Gpr153, Prdx6, Slc38a11, Dppa2, Myo1b, Fam81b, Ap3s1, Dido1, Frmd4b, Casp6, Samd13, Taf8,
Clec4d, Usp40, Lrrc71, Dpy19l3, Asah1, Dcaf7, Castor1, Sntb2, Bax, Ier3, Zfp764l1, Klhl15, Ltn1, Pnldc1, Rnf114, Sirt7, Nhsl2, Polrmt, Ces1d, Sack1d, Plxna2, Spats2, C4h3orf22, Arid4b, Osbpl1a,
Armc2, Ttc39a, Srgn, Neo1, Lmbrd1, Zfp541, Edn3, Hic2, Rad54b, Pals2, Arhgap30, Itih5, Cdon, Rictor, Tert, Mfng, Susd2, Fmnl3, Grip1, Enpp5, Chadl, B9d2, Tmed2, Gtf2f1, Rab20,
Bcas1, Rps6kl1, Pola1, Grid2, Sf3b1, Acap2, Cfap46, Tbce, Entpd4, Pfkl, Otogl, Fanci, Loxl4, Bok, Exoc4, Mrpl30, Atg2b, Haus8, Lsm14a, Gid4, Slit2, Taf1d, Nkapd1, Itgav, Zc3h10,
Arvcf, Dpy19l1, Miat, Prcp, G2, Angptl4, Gnpda1, Top2b, Lsm7, Ptpre, Prtg, Ido1, Ccdc73, Dgkq, Tbkbp1, Bbip1, Baz1a, Plch1, Rasgrp1, Mis18bp1, Itsn1, Fuca1, Stk40, Calu, Cse1l,
Rbfox2, Epb41, Mbd3, Fam135a, Meioc, Stk38l, Coa3, Tnfrsf10b, Dusp4, Ssbp2, Tmod3, Cd99, Slc39a14, Otoa, C14h4orf36, Sec11c, Nup58, Kel, Erc1, Eri3, Hnrnpl, Slc23a2, Amdhd1, Nr3c1, Mpl,
Rhpn1, Atp6v1f, Wnk4, Stk4, Cfap251, Dip2a, Septin9, Cdc42se2, Smpd2, C9h2orf69, Phex, Braf, Vps41, Rab1a, Ift56, Gabpb1, Lin7b, Sema6c, Slco1b2, Ccdc40, Rabl6, Fgf18, Snrpe, Gpr35, Selenos,
Mxra7, Dnajb6, Naga, Reps2, Hdhd2, Tgfbr3, Arl6ip4, Acsm1, Utp11, Prom1, Eftud2, Ccnt2, Dgkg, Id4, Comtd1, Gpr132, Slc2a3, Ankrd53, Glb1l2, Adgrb3, Serinc3, Tle1, Ces2h, Decr2, Apobec3,
Smim29, Tecpr2, Bmf, Bcl2l11, Ufl1, Txlng, Lgals2, Rsbn1, Dipk2a, Afap1l1, Arhgap21, Ttc12, Ltbp3, Tbc1d13, Dclk2, Lamp3, Gck, Efnb3, Wdr24, Tln2, Gak, Tmem39a, Nudt7, Ranbp3l, Tmem138,
Il10, Ctbp1, Msi2, Mtmr6, Phc2, Ace, Gnai3, Xylt2, Cep85l, Dnase2, Bcdin3d, Ripor3, Zbtb38, Chmp7, Vegfb, Ankfy1, Grb2, Wdr18, Bcar1, Slc15a4, Sycp2, Rad54l, Vwa7, Ppfibp2, Cmtm7,
Tmem170b, Frmd3, Cwc25, Pias1, Galnt9, Guk1, Sybu, Hpse2, Fbxo25, Slc25a21, Cd3e, Cntnap5b, Bcar3, P2rx4, Oxct1, Crot, Foxp2, Rrp1b, Isyna1, Caprin2, Marf1, Luzp1, Dcun1d1, Ccdc93, Rpp40,
Srpra, E4f1, Gstcd, Amn1, Cuta, Tbl1x, Cherp, Ldb2, Tfe3, Eda, Tox, Septin6, Cecr2, Ccdc186, Cables2, Smoc2, Pdpn, Terb2, Zfp397, Cks2, Sdha, Glul, Ldlrad3, Angel1, Pum1,
Fech, Zfp329, Myo18a, Pradc1, Syt1, Rbx1, Nin, Mical1, Uros, Fut8, Fhl5, Ciao2a, Cndp1, Papolg, Cux1, Ppp1r12a, Sh3rf1, Zic1, Manba, Srsf11, Gcn1, Jmjd8, Slc25a40, Nop53, Lman2l,
Ylpm1, Fam13b, Cyp46a1, Ino80e, Evpl, Psca, Zfr, Nme9, Fmn1, Dok2, Ncaph, Ank1, Csnk2a1, Map3k10, Arhgef1, Zranb2, Tmem120b, Rnf181, Anxa4, Abca8a, Aldh5a1, Cybb, Apom, Cct4, Csad,
Nkx3-1, Gpaa1, Glipr1, Zcwpw2, Adh5, She, Gpatch11, Ddr1, Ncam1, Tbx15, Grin2d, Kif23, Fxyd5, Snx19, Scaper, Foxa2, Grk6, Cpsf2, Pstpip2, Piwil1, Stx2, Iah1, Tnfsf11, Hpgds, Bcl2l13,
Tmtc4, Acsm5, Pde10a, Mctp2, Il18rap, Pan2, Pikfyve, Hsd17b10, Gse1, Slc75a1, Crybg2, Rapgef4, Shq1, Larp4b, Skap2, Mpp2, Adck1, Hpx, Hfm1, Poglut2, Trip13, Sytl3, Aunip, Ptprk, Sh3pxd2a,
Siral2, Zfp36, Msi1, Thrap3, Mettl2a, Nutf2, Itgbl1, Med19, Rnf213, Ulk4, Kifbp, Appl1, Cdc42, Gigyf2, Fbxo32, Retreg3, Zfp462, Hecw1, Slc30a9, Slc25a24, Atg7, Cox7b, Rai1, Synpo, Lrrfip1,
Tfap2e, Rph3al, Grep1, Mcm3, Acvr1b, Foxj3, Pidd1, Hacl2, Vps35l, Paqr8, Hecw2, Pacc1, Slc24a3, Dnm3, Padi3, Slc23a3, Rmnd5b, Vars1, Cfap119, Dnajc10, Ifi44, Arpc1a, Taf9b, Bag6, Wdfy1,
Il23r, Aif1l, Slc25a12, Casp4, Esrp2, Pycr3, Tuba1b, Prelid3a, Trak2, Ampd2, Acaa1a, Cdk20, Elac2, Eef1b2, Brd3, Rab10, Pofut1, Depdc7, Dlx3, Mtch1, Cdh15, Tnfsf8, Ess2, Nckap5, Usp39,
Ogg1, Adam23, Pgrmc1, Slco4c1, Cacna1a, Ankrd13a, Zmpste24, Fam3a, Cdh16, P2rx3, Rgl3, Larp4, Cndp2, Carmil2, Polr1c, Hbs1l, Id2, St8sia1, Acap3, Mybl2, Helz, Gmnn, Phf20l1, Srrm4, Cyb5b,
Eed, Dgkb, Fap, Ap2m1, Becn1, Cd38, Ctss, Apeh, Ccdc18, Ldhc, Mx1, Vwa5b1, Zbtb46, Herc2, Tmem131, Kif15, Hira, Faf2, Evi5l, Anks3, Nkd2, Agmat, Rif1, Cst3, Ankub1,
Psmd8, Tmem86a, Lck, Dap3, Tns1, Tead1, Golim4, Xrcc5, Hps4, Chsy3, Eps8l2, Kdm6b, Ttc34, Muc4, Greb1, Nsun7, Zfat, Bmp1, Cabp1, Fam216a, Tcaf2, Zfp641, Srsf3, Eif3b, Lrig1,
Gjb1, Tubb4b, Erich3, Psmb3, Gng2, Mrpl51, Spata33, Ephb2, Nhs, Snx24, St6gal1, Rpl4, Cog4, Creb3l2, Vwce, Phtf2, St6galnac2, Cd2ap, Samhd1, Zbtb25, Ica1, Trnp1, Mctp1, Hnrnpm, Kdm1b,
Zc3h15, Sin3b, Hdac1, Gtpbp8, Pibf1, Iqgap1, Cpsf6, Arcn1, Arfgap3, St8sia6, Tnks, Cpxm2, Pcgf2, Tomm7, C5h1orf159, Bpifb6, Pwwp2b, Slc17a9, Epha5, Cst6, Adgrl3, Lacc1, Dnah7, Dnajb11, Trpm7,
Entr1, Abca13, Tm2d1, Mrpl4, Dnajc24, Igbp1, Ciao3, Apcdd1l, Racgap1, Atp5me, Sae1, Fat3, Rab4a, Gadd45g, Lemd3, Dtwd1, Ecpas, Plekha6, Rrp36, Fbxo36, Pgpep1, Nsmaf, Morc1, Pde6c, Rps27a,
Snx4, Meltf, Ndufs1, Cops6, Chid1, Svil, Tmod2, Pes1, Hibch, Acvrl1, Maged1, Kremen2, Pitpnc1, Plekho1, Msrb2, Fam184a, Iqsec2, Epb41l2, Supt6h, Taf5, Exoc6, Amz1, Smap2, Rapgef2, Marco,
Tspan8, Qpct, Scarf1, Prkce, Taf6, Thsd7a, Bik, Nus1, Dnajc14, Tcerg1l, Zfp395, Rnf185, Eya2, Rap1gap, Fgd1, Sipa1l2, Unc13b, Prim2, Rnf135, Sec23ip, Use1, Mbtps1, Prelid2, RT1-CE16, Nell2,
Slc9c2, Wdsub1, Trappc10, Frg1, Qrich1, Bace1, Zfp786, Mrpl40, Nek9, Tspo, Akap12, Usp34, Fkbp9, Arhgap31, Kptn, Hykk, Tma16, Spata2L, Padi1, Creb5, Itpr2, Rxylt1, Zbtb7b, Tfap4, Akap1,
Ret, Atg3, Ppp2r2a, Gabrb3, Ddx25, Prr14l, Eaf1, Col17a1, Pde4dip, Tpsg1, Zcchc17, Il6st, Ldhb, Rps14, Phf10, Sass6, Cyp4f18, Pilra, Nabp2, Cacna2d1, Mxd1, Ccdc150, C4h12orf71, Kif1b, Pigf,
Papola, Asmt, Ndufv2, Nr2e3, Pcnt, Gdap2, Podn, Eif4enif1, Atp8b4, Pou2f2, Nubp1, Tmem232, Luc7l3, Hipk1, Ephx2, Cd96, Fubp3, Tbxa2r, Agtpbp1, Wfdc1, Rasal3, Slc10a7, Tekt1, Cyfip1, Nup160,
Cyth3, Itprid2, Tpcn2, Wdr37, C11h21orf91, Rftn2, Ttyh3, Ehd3, Tubgcp5, Enpp3, Naa15, Stau2, Ppp6r2, Rbm19, Sec24a, Rab22a, Nckap5l, Cul9, Eeig1, Ces5a, Otulin, Cd5, Trub2, Iqub, Abcb10,
Ltbp2, Aoah, Katnip, Ccdc102a, Galntl6, Cab39l, Bdp1, Kif1c, Psen2, Rpl19, Cog5, Dcaf4, Ndufa8, Top3a, Pcnp, Syngr1, Zfp213, Cops5, Thsd1, Rtca, Nol10, Ube2j1, Mycbp2, Aldh9a1, Tmem176b,
Slc35e3, Dync1i2, Xpot, Adam9, Ssuh2, Erp44, Phlpp1, Rin3, Leng1, Recql, Hscb, Tomm40, Pcgf3, Cel, Kbtbd11, Ddx46, Nr4a1, Nipsnap3b, Hdac4, Msrb3, Ulk2, Ccdc191, Nlrp12, Cmya5, Exosc1,
Vmp1, Sptlc1, Erbb4, Tenm4, Hmgn1, Armh4, Rps18, Il9r, Enpp2, Cobll1, Cmbl, Pth2r, Itm2a, Krr1, Cdh26, Sod2, Neil3, Fam241b, Nuak1, Wrn, U2af1l4, Klk7, Atr, Zranb1, Hexd,
Fam131a, Cdc25c, Tfdp1, Mov10, Mst1, Map3k20, Dmbt1, Ric8a, Tm7sf2, Yipf5, Unc13a, Gpr137c, Fam217a, Cd44, Cngb1, B3gat3, Tspan7, Spred1, C19h1orf198, Tspan3, Dzip1, Krt8, Slc22a3, Ldlrad1, Cfl1,
Adamts1, Anapc5, Mest, Ppp1r1b, Snn, Larp7, Prss36, Sema4d, Aqp3, Zmiz1, Cpm, Phyh, Mink1, Msh4, Tkfc, Rpl22, C1h19orf18, Tomm34, Pfdn4, Rsbn1l, Aopep, Eny2, Fam171a2, Kmt5a, Gtf2a2,
Usp1, Bltp3a, Ncoa4, Zfp512, Nxf1, Taf2, Wipf1, Ubr4, Tex9, Dph6, Clvs2, Upp2, Ptpn3, Zfp18, Nova1, Zfp248, Mob3a, Slc12a8, Arrdc2, Cytip, Jazf1, Slc9d1, Emb, Ddhd1, Rnf44,
Atp8b2, Cimip5, Tram1, Ubr3, Panx1, Fn3k, Dph7, Capn13, Slc35c2, Tmem98, Ric3, Lrguk, Gk, Myo1c, Usp42, Slc9b1, Brsk1, Cast, Gtf2ird1, Rbck1, Mcm7, Tars1, Os9, Pemt, Sack1e,
Dennd2d, Zfand2a, Nras, Slc9a2, Rims1, Cdc5l, Brpf1, Tg, Ptprg, Slc26a6, Fblim1, Col27a1, Cbfa2t2, Acp2, Rarb, Plpp2, Prkag2, Ddx6, Cyria, Zic4, Cxcl9, Tdp1, Ptov1, Ddx17, Kif6,
Sqor, Dcn, Cdh18, Pitpnb, Llgl2, Kif24, Mtbp, Aimp1, Cdh22, Diras1, Cenpp, Orai2, Anxa6, Ap3b1, Necab2, Lsm4, Eml6, Arap2, Spock2, Polr3g, Spdef, Coa5, Zfp420, Fosl1, Ogfod1,
Mgst3, Rab21, Dnaaf10, Asb14, Ccl25, Bard1, Klhl25, Npr1, Zng1a, Qars1, Trappc2l, Ythdc2, Ablim1, Crb1, Cdc42bpg, Emc2, Tm7sf3, Sec63, Col6a6, Calml4, Socs7, Gatm, Baz1b, N4bp1, Zc3h12b,
Setd7, Kat6a, Slc39a11, Mlf2, Ltv1, Gen1, Slc13a4, Rbm39, Osbpl9, Fam227a, Mark3, Foxo4, Hoxa11, Dhx57, Dab2ip, Plk3, Crtc3, Camsap2, Vgll4, Adck5, Rad18, Gde1, Smc2, Naa10, Prmt2,
Atxn7l2, Edem1, Mcmbp, Lrrc25, Mmrn2, Dnajb2, Faf1, Abcd1, Klc1, Uchl3, Ranbp17, Rasl10b, Rccd1, Isoc2a, Kcnip1, Dab1, Tmem109, Smco2, Fhl3, Snip1, Fancc, Sh3tc1, Tchp, Fpgs, Pold2,
Usp24, Wbp11, Impg1, Ccdc22, Slco2b1, Cdca7l, Mgmt, Tm9sf2, Mpzl3, Cyth2, Ralgps2, Cela1, Lrrc47, Daam2, Lamb1, Fam91a1, Kif4a, Tspan2, Klhl6, Wdr54, Tfrc, Lpcat1, Pphln1, Ank2, Hdac2,
Cers4, Rhbdf1, Ptges2, Ik, Krt14, Wdr93, Misp, Corin, Cd300c, Krt17, Kiaa1549, Mto1, Tasp1, Stard3, Ccdc62, Scnn1b, Rwdd2b, Nek5, Dennd4a, Rbbp8, Hspa4l, Tfpt, Scml4, Klhl41, Zkscan8,
Rpl6, C1h6orf118, Tmem161b, Helq, Hmgn2, Abhd13, Lims2, Pbrm1, Slmap, Nxf3, Scn4b, Fgf2, Slc12a6, Dnajc6, Wdhd1, Cbfa2t3, Acad10, Ankdd1b, Adgrl2, Nrde2, Uxt, Pax9, Pdlim7, Nmi, Ube3c,
Camkmt, Fbf1, Ptgfrn, Tpk1, Igsf11, Gbp7, Arr3, Eif3l, Meis2, Map3k4, Tbc1d31, Muc5b, Polr3d, Nfyc, Lgr5, Cybrd1, Hspa5, Mgme1, Prkcz, Gorab, Tmem273, Tmem243, Ankrd17, Itk, Mid2,
Atxn7l1, Ly6g5c, Gabrr1, Tex10, Heph, Mrpl27, C1qbp, Shkbp1, Nek6, Csnk1a1, Reep3, Ipo9, Cyp7b1, Eps8l1, Srpx2, Cutc, Capn3, Nfix, Trim37, Zbtb24, Glra3, Ntpcr, Inip, Ap1s3, Rhbdl3,
Pinx1, Dcph1, Stt3b, Prpf31, Uck2, Jaml, Zmat2, Cep55, Abhd17a, Ormdl1, Eipr1, Kat2b, Nipal1, Capn9, Tmem168, Carf, Rab2b, Nol8, Asic2, Zeb1, Prtfdc1, Ddx59, Gba3, Ccnd1, Ccdc141,
Pof1b, Gtf2a1, Wnt2b, Sema6d, C17h6orf52, Trim23, Ppard, Pgk1, Mak, Sobp, Bnc2, Slc39a10, Pde2a, Acot13, Papss2, Dsp, Lrrc45, Zranb3, Cpsf4l, Dcp2, Gramd4, Eif4e, Itgal, Arid4a, Cdk14,
Bicd2, Map4k3, Hcfc1r1, Anp32a, Mon2, Msn, Nasp, L3hypdh, Ap3d1, Cebpz, Snupn, Il2rb, Ints6, Mtss2, Lrp6, Cpxm1, Slc5a9, Tial1, Tgfbr1, Skor2, Shb, Huwe1, Actr8, Patl1, Cspg4,
Ncr1, Usp47, Ap3m1, Bet1, Rgs3, Zfp296, Evi5, Srp19, Hbq1b, Lgr6, Ppp2r5b, Heg1, Rmnd1, Ppp1r9b, Pcbp2, Phlpp2, Naxe, Ark2n, Tcfl5, Slc34a2, Pex7, Dkk3, Cenpo, Adgb, Gcnt1,
Qser1, Fam168a, Tcf12, Col6a5, Sun1, Fbrsl1, Aatk, Ighmbp2, Sfpq, Dlgap5, Ccdc14, Stil, Lrrc8a, Naa25, Smad3, Mt2, Ccna1, Parg, Esco2, Anapc15, Cps1, Alg9, Zbtb16, Qtrt1, Rdx,
Hook2, Npas1, Plpbp, Ppm1d, Aldh3b1, Ripor2, Zfp644, Znf354b, Nop9, Slc24a1, Slc27a3, Camlg, Tnfaip2, Ggps1, Yeats4, Aff4, Atp6v0d2, Glis3, Mcoln3, Tmem38a, Foxn4, Cdkn1a, Lrrk2, Mettl13, F5,
Ccdc3, Ensa, Nid1, Rnd3, Glb1l3, Nkx2-2, Tmc8, Dcc, Hoxa2, Smarca4, Phactr4, Cpne7, Sap30bp, Lin52, Rxra, Tet3, Sec24b, Alad, Rhbdd1, Csmd1, Alpk2, E2f4, Ergic3, Nox1, Krt36,
Lifr, Gcfc2, Rap1a, Mettl27, Adgre1, Arl5a, Zdhhc21, Ccdc122, Slc29a1, Get4, Tbc1d10c, Tpx2, Eif3h, Il34, Gba1, Pam, Tgfb1i1, Tnfrsf21, Rpp30, Actr5, Syt13, Nudcd1, Gusb, Nup98, Nemp2,
Gna14, Pcmtd1, Tsen54, Canx, Pggt1b, Shcbp1, Ptprb, Nelfa, Pter, Dgcr8, Raf1, Sh3rf2, Myo1e, Riok1, Magoh, Wbp4, Pcnx4, Rere, Psmc3ip, Prkaa2, St8sia2, Sec24c, Uaca, Fam217b, Marchf5,
Caln1, Micu2, Fes, Fbxl7, Mypn, Osbpl11, Khk, Rph3a, Lyst, Polr3a, Dctn3, Sumo1, Atp9b, Mical3, Tut7, Pdia3, Smg1, Eef1d, Elp1, Usp13, Mcoln1, Rhobtb2, Eif3j, Hspa13, Tbl1xr1,
Apoc1, Trim25, Lpcat4, Azin1, Vac14, Plat, Dapk1, Cyp4v3, Rhod, Urm1, Tmsb4x, Psma3, Nup35, Col16a1, Rnf11, Micall1, Sarnp, Cavin1, Ppp2r5c, Mtx1, Btbd7, Pdzd11, Dok6, Nudt18, Pde4a,
Spg21, Tmem47, Stab2, Nup133, Hspa14, Slco3a1, Uckl1, Ruvbl1, Stx3, Nkiras1, Pfkm, Fat4, Kiaa2012, Arfrp1, Tmem9b, Stxbp5l, Wwp2, Pdss1, Slc5a11, Amd1, Tlk2, Snx32, Psmc5, Ermap, Hipk3,
Map2k3, Serpinb6a, Derl3, Rtf1, Suz12, Ccdc90b, Gbp6, Gimap4, Csn1s1, Txnrd1, Snx6, Atg16l1, Lsm6, Peli1, Sts, Rabgap1l, Stk16, Helb, Cnbd2, Rprd1b, Ankrd50, Herpud1, Susd6, Wrnip1, Mrps5,
Eif3a, Gart, Cltc, Tada2b, Fkbp3, Aadat, Lrsam1, Sft2d1, Apc, Abca9, Ccdc149, Synrg, Unc5c, Txndc12, Lpp, Ptpn18, Acvr1c, Dpcd, Fbxo3, Asph, Vezt, Magec2, Bmp5, Tinf2, Plekhf1,
Prodh2, Rbm33, Nipa1, Brd7, Fam193b, Dmxl1, Cfap206, Asap2, Gpn3, Commd7, Zfp280d, Sec14l2, Abce1, Camk2d, Map2k4, Upk1b, Cyp2b3, Zfand3, Napg, Dnaaf11, Chpt1, Aatf, Zfp212, Tmem134, Rab6b,
Snph, Prr12, Tspan18, Shank2, Slbp, Ngef, Smcr8, Arhgef10l, Slc4a10, Zbtb7c, Btf3, Slc66a2, Ptpn23, Hydin, Ppp1r13b, Slc29a2, Rnf130, Ecscr, C8g, Cdc27, Kpna2, Nosip, Bptf, Rxrb, Pcgf5,
Nmrk1, Nme5, Sirt2, Specc1, Tgm4, Otud4, Ftsj3, Shld2, Misfa, Armc8, Senp7, Rps27l, Micall2, Tcf7l1, Zfp951, Il16, Ccdc30, Fhdc1, Gatad1, Cdca2, Gemin5, Prune2, Poc5, Scyl2, Ppp2r3b,
Senp1, Rab5a, Spag5, Ccdc12, Tmem218, A1cf, Pno1, Vps28, Klk10, Ep400, Cdhr2, Rcl1, Rer1, Atl1, Pnisr, Pde1c, Mtnap1, Wdr48, Abhd10, Selenbp1, Smc3, NEWGENE_1311937, Gle1, Ncapd2, Rpusd1,
Slc35a2, Yif1a, Eif6, Nfs1, Ddx42, C19h16orf46, Pdk3, Cracdl, Sanbr, Elmod1, Ggt1, Mcm6, Tprg1l, Gga2, Dync2h1, Insig2, Zgrf1, Pde6b, Tmem184b, Adcy5, Itm2c, Asb8, Phtf1, Nr6a1, Zfp423,
Ccar1, Cacng4, Myo15a, Nat1, Sgta, Dennd3, Calr3, Zdhhc7, Pnp, Ivns1abp, Klf5, Stim2, Tada2a, Setd6, Fam171a1, Hnf4g, Zfp42, Arhgap26, St7l, Psma7, Ap5z1, Prr13, Znf454, Abhd14b, Rps6ka4,
Dock9, Strbp, Sgpl1, Rad52, Kdm3a, Calcoco1, Hint1, Ift43, Brf1, Slc7a2, Zmym2, Arrb2, Sh3glb1, Srbd1, Ttc7b, Man2c1, Cad, Cep95, Edil3, Son, Nol9, Zcchc14, Abhd5, Fnbp4, Capn15,
Basp1, Osbpl6, Gns, Lcn6, Vps54, Fmnl1, Nrxn3, Upf3b, Elob, Pcf11, Mthfd2, Tmem147, Plekhg2, Reps1, Akr1c3, Efhb, Cpvl, Txndc16, Tirap, Phldb2, Slc25a34, Rnf4, Prrc2b, Scyl3, Themis,
Dnai7, Myrip, L3mbtl1, Nfam1, Rnf38, Cops4, Ldlrad2, Zfp422, Dlgap1, Pik3r6, Dyrk3, Mettl26, Mipep, Sult1a1, Lrrc8b, Brme1, Cysltr1, Sema3d, Zfand2b, Txnl1, Grm1, Mlh3, Tmx4, Tmem59, Atp6v0d1,
Myo9a, Mroh1, Prpf40b, Lig3, Tubb1, Nampt, Blmh, Lama3, Sypl1, Acot7, Memo1, Sema3g, Itch, Morc4, C1h9orf85, S100pbp, Ints13, Tex30, Snrpa1, Sell, Arl5b, Sidt2, Xaf1, Ssr2, Adprs,
Spata13, Plekha5, Snw1, Mtnr1b, Trap1, Tmtc1, Fxn, Gdpd4, Rwdd3, Optn, Atg5, Rtl9, Trip4, Atp1b3, Umodl1, Mbd5, Spag17, Lcn2, Tmem45a, Gnb4, Mapre2, Phka2, Sparcl1, Plxdc2, Wdr82,
Cdk1, Mapk10, Slc35f1, Atad3a, Catsperd, Col22a1, Whamm, Cd2bp2, Crnkl1, Macroh2a2, Zbtb35, Insc, Alpk1, Zfp26, Senp2, Elovl7, Zfp335, Kiaa0586, Dync1h1, Atf6b, Cyp2s1, Zbtb47, Zfp458, Dennd1c, Rapgefl1,
Lypd1, Trmt2a, Mix23, Ak8, Thrb, Slc38a3, Caprin1, Cdc20b, Eral1, Mllt1, H3f3b, Paics, Trpv5, Cgnl1, Paox, Tmem63c, Mrpl10, Sgcz, Znfx1, Gins1, Metap1, Yju2, Tsga10, Haus7, Ccl4,
Slc19a3, Ibsp, Trpv1, Umod, Aoc2-ps1, Marchf7, Vps51, Plxnd1, Pfdn1, Sympk, Def8, Tpmt, Fam227b, Surf6, Got1, Plod1, Rnf220, Tln1, Krabd3, Rem2, Inf2, Eri1, Pvt1, Zfyve19, Map7d2,
Trpm6, Chd3, Mcm3ap, C5h1orf174, Dnmt3l, Tbr1, Asic5, S100a8, Lcp1, N4bp2, Cct5, Ttc22, Gpt, Eif2s2, Ptpru, Dnajb4, Pkn2, Cks1b, Rad51ap1, Cct3, Spc24, Pi4k2b, Abat, Zfp326, Aspscr1,
Zfp12, Snx12, Dot1l, Sirt5, Mcm8, Rabepk, Fsd1l, Drgx, Relch, Iqch, Thap8, Slc9a4, Mapk15, Ppara, Aig1, Rac3, Dagla, Cep57, Csmd2, Ibtk, Shank1, Tmem192, Slc44a5, Peli3, Mpp7,
Map2k2, Adam8, Acsm3, Lax1, Ubr5, Cbx5, Mrrf, Lrrc23, Fbln2, Cdc25a, Zfp839, Golga4, Ddx18, Lipi, Parp1, Zbtb49, Zfp846, Rps3a, Cldn10, Akap6, Emp2, Rragc, Inpp5e, Smyd4, Ccdc28b,
Pik3c3, Nell1, Xpo7, Cntrl, Arhgap40, Traf3, Tulp4, Tmem108, Sec31a, Rbms1, Smurf1, Pou5f1, Nucb2, Wscd1, Plxdc1, Cacfd1, Mboat1, Dock4, Cdc7, Tmprss9, Elp5, Kpna6, Tyrobp, Coro1b, Elavl1,
Cyb561, Slc25a51, Spata6, Nherf1, F8, Fbxo2, Hoxb2, Camk2b, Lmbrd2, Supt20h, Immt, Bles03, Pknox2, Patj, Adcy2, Nebl, Prkcq, Bend7, Atp10d, Epsti1, C3h9orf78, Etfdh, Emid1, Pnck, Myo15b,
Atn1, Supt16h, Klf15, Rnd1, Zbp1, Gzma, Elac1, Ankrd28, Sptbn1, Klhdc4, Zfp202, Dnah1, Adgrd1, Map3k2, Hectd3, Prdm15, Arhgef12, Hells, Zfp937, Parp2, Ccm2l, Rangap1, Dyrk1a, Clcn3, Nfasc,
Dhrsx, Nkx6-3, Abcc3, Akr1e2, Miga1, Acot11, Wdr72, Slc6a14, Ykt6, Megf8, Trappc12, Zcchc2, Gtf2i, Emc8, Lmtk3, Rlig1, Slc26a9, Camkk2, Potem, Rragb, Pak1ip1, Capn2, Ptk2, Slc1a7, Niban2,
Txndc9, Eqtn, Asap3, Secisbp2l, Als2cl, Pigb, Syp, Coq4, Prrt1, Gfpt2, Cd36, Cnot4, Slc15a2, Slco2a1, Kdm4b, Smarcc2, Mre11, Trpt1, Eno2, Kmt5b, Smarcad1, Resf1, Bbs12, Chd9, Arl2bp,
Ttc19, Msln, Hephl1, Rbm25, Calcr, Dhx38, Adamts2, Lgals12, Hmg20b, Cxxc1, Il17rd, Cox18, Dnah12, Zfp622, Snapc1, Pdzd2, Large2, Cep170, Saal1, Adam19, Nt5dc3, Zswim4, Usp35, Sigirr, Slc50a1,
Ccdc80, Ackr3, Acss1, Gmppb, Zfp551, Ralgapb, Zhx3, Rwdd2a, Rab40b, Msr1, Fam149a, Igsf9b, Epha3, Abi1, Ghdc, Cep68, Rnf170, Dram1, Fkbp15, Rnf5, Drc9, Sde2, Irag2, Ncan, Kif13a,
Raver1, Zup1, Fchsd2, Frem3, Pdzrn3, Adgrg5, Lyplal1, Mybl1, Smg7, Uba6, Atg101, Marchf4, Pxmp2, Dap, Prkcsh, Slc26a5, Ceacam19, Cpsf3, Iqce, Pou6f2, Rfx8, Avl9, Fip1l1, Tubgcp3, Fam90a1a,
Dennd4b, Cpne9, Irx2, Iffo2, Spop, Qprt, Kcnn1, Rhbg, Ccn3, Grcc10, Hadhb, Tube1, Ttc8, Hexa, Mogat1, Dhx37, Ro60, Raly, Cpsf1, Tmem176a, Cdk7, Ssbp3, Acsl5, Ezr, Lamp5,
Egln1, Ano2, Stx18, Lrrc1, Klhl24, Alkbh3, Pcyox1l, Mtm1, Spata6l, Cfap221, Nol12, Ace2, Ppm1j, Fcer2, Wwc3, Morn2, Chpf2, Cfap36, Tekt5, Flna, Fam98b, Spc25, Inppl1, Commd2, Ergic2,
Apbb1, Topbp1, Ubn2, Otub1, Eef1g, Rab9a, Bltp2, Mroh9, N4bp2l1, Meaf6, Rap1gds1, Wasl, Tzmp1, Grip2, Zfp142, Pigq, Clec12a, Tmem222, Rorc, Pik3r5, Zswim1, Nuf2, Ppp4r3b, Jph1, Dtx4,
Sycp1, Dop1a, Pgc, Cdc50a, Pnpla7, RT1-Db1, Mlxipl, Zfp652, Ccdc148, Hmg20a, Gabrr3, Ms4a7, Cyp2j4, Terb1, Ric8b, Gsg1, Myt1l, Grap, Egfl7, Ankrd31, Strip1, Slc25a5, Npm1, Eln, Acer3,
Crybg3, Ptrh2, Dpy19l2, Mrgbp, Kdm4a, Ano3, Mob3b, Cbx2, Paip1, Ercc2, Aif1, Nenf, Numbl, Naaladl1, Gyg1, Dtx1, Wdr35, C18h18orf54, Atg13, Cx3cl1, Ints2, Slc36a1, Eif3d, Ncoa1, Kalrn,
Epg5, Crybb3, Mtarc2, Tiam2, Mapk8ip1, Zfp512b, Cib1, Spon1, Cnksr1, Gtpbp3, Esyt1, Tbccd1, Ahctf1, Dpf2, Tnnt1, Ptcd3, Kirrel1, Gpatch1, Apaf1, Tcea3, Pif1, Rapgef5, Cercam, Mettl9, Cct7,
Ccbe1, N4bp2l2, Ywhae, Mapkapk3, Arih1, Mgat4d, Zfp385d, Elof1, Ccnb2, Tasor2, Tnrc6a, Nat14, Araf, Rfx5, Tbc1d23, Gk5, Kntc1, Vps4b, Cert1, Sox13, Chodl, Card10, Ferry3, Cacna2d4, Pls1,
Snx25, Draxin, Rerg, Hspa12a, Osgin1, Map7d1, Erich1, Sfrp1, Stard9, E2f6, Psma5, Lmnb1, Fgd6, Tmf1, Qrsl1, Ak4, Asxl2, Anks6, Larp1, Map1s, Trip6, Crtc1, Cacna2d2, Lrch3, Slc71a2,
Piezo2, Togaram1, Ghr, Sbf2, Trio, Ankrd13c, Hnrnpa3, Fastk, Ccdc33, Dapk2, Cars1, Trpm3, Psmb2, Capns1, Loxhd1, Phf12, Ppp1r12b, Zfp354c, Wdr59, Ms4a6a, Fgd2, Notch4, Sh3bp4, Atp5f1c, Hoxd8,
Ctdp1, Rsl24d1, Cd4, LOC120103107, Zc3h6, Gria3, Rab3c, Il6r, Wdr70, Myo18b, Ndufa6, Cdh10, Ppil3, Cfap73, Epc1, Tbc1d5, Mocs2, Abi2, Sirt6, Pdcd10, Nf2, Kcnj2, Rgs14, Npas4, Errfi1,
Gtf2e2, Spire2, Lsamp, Arhgap35, Plcxd2, Sash3, Tdrd9, Lzts2, Zfyve28, Abcc12, Cnot3, Rpf2, Caap1, Thap4, Pxdn, Sorbs1, Cblc, Blnk, Crk, Cradd, Ociad1, Sohlh1, Tbc1d12, Hopx, Tvp23b,
Ctu2, Jakmip1, Hadha, Ndc1, Cyp39a1, Sucla2, Nhsl1, Nwd1, Rpl26l1, Ice2, Ipcef1, Mast2, Abr, Rpl37, Ccnb1, Letmd1, P3h2, Psmd11, Pgap6, Pde9a, Ldb1, Sec14l5, Tmem184c, Sgcb, Dchs2,
Rmdn1, Ndufb2, Dock7, Efcab7, Lyrm1, Dgkh, Bcor, Sytl5, Klhl2, Arap3, Pkn1, Tm9sf3, Slc5a6, Mrpl49, Tdrd6, Tbcb, Dele1, Mks1, Znrf2, Tmem255b, Cfap263, Sec16a, Trub1, Esf1, Gsta2,
Tmem132a, Etl4, Psd3, Haus2, Ehd4, Trps1, Mgrn1, B3glct, Heatr6, Rnf8, Ubl7, Sdccag8, Ccdc159, Gin1, Prmt1, Art4, Enpp4, Ube3b, Wbp2nl, Adam33, Fhod3, Kxd1, Cwc15, Cspp1, Prrg2,
Kif3a, Tmem235, Atp6ap1, Hk2, Cul7, Ssr1, Phf14, Spidr, Slc41a3, Chd5, Nkpd1, Rbm46, Agxt2, C20h21orf58, Rfx1, Rpgrip1l, Qtrt2, Tbc1d10a, Dis3l, Dus1l, Sh2d3a, Plekhd1, Ascc3, Ppp2r5d, Zcrb1,
Ddx19b, Pard3, Acly, Gnao1, Arhgap42, Hspa8, Ptdss1, Mllt6, Yy1, Mfsd1, Agap1, Chuk, Sh3kbp1, Cic, Sqle, Ttc14, Kcnab1, Syvn1, Mphosph10, Rbmx, Fcf1, Crim1, Parm1, Crtc2, Klhl20,
Cyp20a1, Trpm5, Maff, Nfx1, Hdac6, Thoc3, Dcaf1, Dnaaf9, Mrpl9, Zbtb48, Abhd18, Apbb3, Echdc1, Ncoa6, Nckap1, Arnt, Sacm1l, Mgat4b, Cntnap3, Tlcd3a, Nckap1l, Iqck, Mef2d, Nfkbil1, Krt77,
Adora1, Polr3gl, Klhdc3, Spart, Neto2, Cd6, Hmgxb3, Abcb5, Cep152, Rhoc, Nedd4, Chst10, Slc36a4, Ltbp1, M1ap, Stn1, Ankrd16, Ormdl2, Lsp1, Slc16a13, Rpl23a, Thoc1, Mtss1, Col5a2, Ralgps1,
Med12l, Pla2g12a, C18h5orf63, Zfp438, Ano1, Sgo1, Tmtc3, Ripor1, Eif1ad, Cln6, Ppif, Mill1, Pwwp3a, Herc3, Prrc2c, Kmt2e, Mta2, Ints6l, Deaf1, Ndst3, Clec10a, Cog8, Slc20a1, Il17rb, Hsf1,
C7h12orf56, Tspan10, Bmp2k, Eno1, Ebp, Xpo1, Ap2a1, Col2a1, Tbc1d1, Nxpe3, Stx11, Grin2b, Ppargc1b, Prr7, Zfp106, Ece1, Ttc38, C2h1orf56, Plrg1, Thsd7b, Pcsk4, Trappc3, Dctd, Ripk1, Sdhb,
Farp2, Glp1r, Vill, Nuak2, Ccdc43, Txk, Orc5, Kcnh2, Calcoco2, Klf13, Nphp1, Lin37, Pttg1, Kcna7, Armh3, Gltpd2, Sgf29, Tenm1, Hmgcr, Kng1, Tulp2, Slc30a6, Rras, Arhgef17, Eif4a2,
Prkg2, Mdfi, Zdhhc17, Akap13, Lrrc49, Slc43a3, Zzef1, Rpn2, Esrp1, Tsc1, Fbxo40, Cpap, Sgpp2, Tent5c, Fer1l5, Elp2, Pcdh19, Pinlyp, Noa1, Sez6l, Tle4, Mug6, Lta4h, Sp140, Pthlh,
Mthfsd, Sdr39u1, Trim26, Dennd6b, Prmt2ip, Zfp319, Bend2, Rps6kb1, Wars1, Ccdc68, Anks1b, Pde4d, Cdh17, Dmap1, Rspry1, Tspan5, Slc44a3, Cotl1, Mtf1, Ankrd23, Stard13, Mrpl21, Fam222b, Ncstn, Vps52,
Ep300, Igfbp7, Efhc1, Pskh1, Eif2a, Rhot2, Ikzf2, Tnpo2, Gxylt2, Loxl2, S100a11, Ttc28, Pkp3, Sft2d2, Chst1, Ddx47, Timm10, Slc5a7, Pafah2, Dnajc3, Hdac5, Fcrl2, Col28a1, Zfp322a, Impa1

Disease: uterine corpus endometrial carcinoma
A uterine corpus cancer that is derives from the inner lining of the uterus.
Identifier: DOID:0050939
Parent terms: is a endometrial carcinoma; is a uterine corpus cancer
